Organism: Rattus norvegicus
Source: Gene Ontology annotations
Aspect: biological process
Evidence codes: IEA electronic annotation; IEP expression pattern; IMP mutant phenotype; ISO sequence orthology; ISS sequence or structural similarity

Genes annotated directly (12):
- Sox8 (SRY-box transcription factor 8): acts upstream of or within, ISO | involved in, ISS; ISO
- Fer (FER tyrosine kinase): involved in, IEP PMID:12700184
- Esr1 (estrogen receptor 1): involved in, IEP PMID:24056172; IEA
- Sox9 (SRY-box transcription factor 9): acts upstream of or within, ISO | involved in, IEP PMID:11875113
- Ntrk1 (neurotrophic receptor tyrosine kinase 1): involved in, IMP PMID:18660385
- Sdc1 (syndecan 1): involved in, IEP PMID:12453641
- Esr2 (estrogen receptor 2): involved in, IEP PMID:24056172; IEA
- Cst3 (cystatin C): involved in, IEP PMID:9432134
- Nr5a2 (nuclear receptor subfamily 5, group A, member 2): involved in, ISS; ISO
- Gata1 (GATA binding protein 1): involved in, IEP PMID:9089398
- Adrm1 (ADRM1 26S proteasome ubiquitin receptor): involved in, ISO
- Sox3 (SRY-box transcription factor 3): involved in, ISO

Genes annotated directly: acts upstream of or within, ISO (9):
Akap9, Atrx, Dmrt1, Fndc3a, Fshr, Hsd17b4, Map7, Nup210l, Wt1

Further genes annotated to more specific terms (8):
Rab13, Icam1, Arid4b, Itgb1, Flna, Sgms1, Axdnd1, Arid4a

GO term: Sertoli cell development
The process whose specific outcome is the progression of a Sertoli cell over time, from its formation to the mature structure. Cell development does not include the steps involved in committing a cell to a Sertoli cell fate.
Identifier: GO:0060009
Parent terms: is a epithelial cell development; is a developmental process involved in reproduction; part of Sertoli cell differentiation
Child terms with annotated genes: establishment of Sertoli cell barrier (8)
